microRNA set: GABRQ
Species: Homo sapiens
Database: miEAA, miRTarBase mature

microRNAs (20):
- hsa-miR-1249-5p
- hsa-miR-3126-5p
- hsa-miR-3134
- hsa-miR-3190-3p
- hsa-miR-3202
- hsa-miR-335-5p
- hsa-miR-432-3p
- hsa-miR-4470
- hsa-miR-4471
- hsa-miR-4533
- hsa-miR-5004-5p
- hsa-miR-5683
- hsa-miR-6515-5p
- hsa-miR-6750-5p
- hsa-miR-6797-5p
- hsa-miR-6822-5p
- hsa-miR-6875-5p
- hsa-miR-7515
- hsa-miR-7845-5p
- hsa-miR-8059
